ZHX3 (zinc fingers and homeoboxes 3)
Homo sapiens, ChEA3 tissue library, ovary

Content: genes co-expressed with the factor in samples of this tissue

Co-expressed genes (300):
SH2D5, RAB3B, KCNJ16, LOXL2, GDA, CYS1, KLHDC7A, CRYM, ITGA3, RRAS2, DLC1, MICAL2, DUSP3, PRODH, C12orf75, ELFN2, GBE1, ITGB3, HK1, PTPRJ, POGLUT2, TNFRSF10B, GAL3ST1, TKT, NEK6,
KIFC3, STMN3, BAIAP2L2, MGLL, AC007325.2, PLAU, FXYD2, RGS20, TNFRSF10D, ATP5F1AP1, QPRT, SLC25A15, CYP2C60P, PADI1, RPL38P4, SYT14, GPR176, TRNP1, IKBIP, LAMB1, RP11-356M20.1, FLYWCH1, KRT223P, MRPS11P1, METTL21C,
RP11-170N16.1, FRMD6, NT5E, AMIGO2, RP11-520P18.1, GULP1, GS1-259H13.13, RP11-497K15.1, HSPE1P26, IL31RA, AEN, RP11-203P23.2, PLK2, TNFAIP1, KIF12, FXYD6-FXYD2, GUCY2EP, RAB11FIP5, PADI3, NEURL1, PLCG1, RP11-813N20.2, ANXA4, RBMX2P1, AC009502.1,
CLDN2, BCAR3, BDNF, TBC1D2, AL031664.1, PFKP, HEXB, CCM2L, SLC1A1, ATOSB, FGF2, TEX19, RP11-1070A24.1, TMEM178B, CGB7, FOXE1, RP13-122B23.9, LAMC1, PPP1R3G, GLS, CHRD, MTCL1, SUSD5, BLZF2P, RCC2P1,
MTND4P19, TGM2, RP11-270F18.2, BFSP1, SPAG9, UBASH3B, RETSAT, CRIM1, NKX2-4, ITGAD, PFN1P3, SLC17A3, ZDHHC7, CDH16, EPDR1, PTPRM, RP11-28B23.1, RARRES2P2, MSANTD3, C8orf58, AMACR, SCHIP1, AC254788.1, RUSC2, AFAP1L1,
CEP250, PALM2AKAP2, CARD10, CCDC93, GNB4, SEMA4B, HABP4, CYCSP40, EDA2R, TNFSF9, TMED7-TICAM2, IGLV3-29, PFN1P6, SH2B3, STRADB, PURG, AC094019.4, GSTA8P, RP11-541M12.3, AC109631.1, RP11-138H8.4, CTA-313A17.5, FTH1P24, SGK2, NMT1,
SLCO4A1, KNDC1, WDR47, SACK1G, VAT1, GAS2L3, FAT4, BICC1, MAP4K4, CTD-2372A4.1, TUBB8P2, AC011043.1, SCOCP1, RP13-488H8.1, CTB-60B18.22, TFPI2, BAX, ACLY, TRIM74, CRTAP, RP11-104D21.2, TGFA, CKAP4, MAP3K9, RP11-343C2.10,
AXL, NUDT13, TSPAN4, SEPTIN11, RP11-108A14.2, CTB-60B18.10, PAPSS2, BNIP3P4, SHB, TNFRSF6B, SLC35G2, OR10V2P, RP11-438L7.3, EVA1A, SULT1C4, NUS1P2, DCTD, TRAM2, GXYLT1P6, BAG2, DENND5A, POLR3G, NRG1, RP11-545J16.1, ADAM9,
RP1-169K13.3, NALF1, PYGL, DENND5B, PHB1P9, FEZ2, TRPV2, RP1-199J3.5, CDKN1A, RP11-309L24.4, ZGLP1, CDV3, DKK3, PTPN9, AIMP1P2, GALNT10, HMGN1P12, SLC4A7, FGF1, MYOF, PTCHD4, ICAM5, LACTB, FABP7P1, CTB-60B18.15,
CAVIN1, AC108463.2, RTN4, CALM3, GNG11, MFAP5, MRGBP, LL22NC03-102D1.16, RPEP1, PVR, GSDME, RRM2B, STX3, KRT27, MARCKSL1P1, SLCO1B3, GALNT14, MNX1, HKDC1, SMTNL2, AC009303.3, SGPP1, CGB8, COL27A1, SMURF2,
PLCXD2, SLC15A4, DYNC1H1, SFXN3, BTF3P6, GTF3AP2, PSMD2, HAVCR1, ANGPTL4, RP11-125O5.2, NKX3-2, PAFAH1B1, CORO1C, NFU1P2, CCND1, DCAF4, UGCG, NQO1, RP11-792A8.3, E2F7, ACO1, PTPN11, RIMKLB, AKR7A2P1, NCEH1,
FBXO17, GNAI1, WNT5B, ELAC2, IGFBP6, ZMAT3, GPR15, AC021106.1, MPI, ITGB1, RAB32, UAP1, PRELID3BP5, CATSPER1, ECSCR, SAMD5, CAVIN3, ACBD5, ULBP3, RP11-537E18.1, BTBD10, RP11-689J19.1, CGB3, SEMA7A, RFLNB
